Organism: Candida tropicalis MYA-3404
Source: Gene Ontology annotations
Aspect: biological process
Evidence codes: IEA electronic annotation

Genes annotated directly: acts upstream of or within, IEA (5):
CNB1 CRZ1 IRE1 KRE5 MKC1

Further genes annotated to more specific terms (6):
CTRG_00611 CTRG_02445 CTRG_04997 CTRG_05912 HAC1 MSI3

GO term: response to endoplasmic reticulum stress
Any process that results in a change in state or activity of a cell (in terms of movement, secretion, enzyme production, gene expression, etc.) as a result of a stress acting at the endoplasmic reticulum. ER stress usually results from the accumulation of unfolded or misfolded proteins in the ER lumen.
Identifier: GO:0034976
Synonyms: cellular response to endoplasmic reticulum stress; ER stress response; response to ER stress
Parent terms: is a cellular response to stress
Child terms with annotated genes: endoplasmic reticulum unfolded protein response (3); ERAD pathway (4)
